LMO2-20887958-HPC-7-MOUSE
Mus musculus (genes given as human orthologs), Harmonizome dataset ChEA Transcription Factor Binding Site Profiles

Study: PMID:20887958
Set type: transcription factor binding site profile
Association: gene-transcription factor binding site profile associations from low-throughput or high-throughput transcription factor functional studies
Measurement: association by data aggregation

Genes (1575):
PAQR7, OLIG3, REN, NAGLU, TELO2, UCP2, ASPRV1, ZNF655, ELMO1, C1orf116, DNTTIP1, MTG1, RAD51C, TBX21, FMNL1, IL4, ARAP1, CARS2, CERS4, TCF12, P4HA2, TSG101, C16orf54, STIP1, CLINT1,
MIR491, CDCP2, RING1, AGPAT3, UGGT1, CXCR3, NMNAT3, NOS3, PAFAH2, CERS2, EDEM1, BRINP1, CENPN, NTNG1, TAFA3, TGM5, ABI3, ITPR2, CTSD, PDCD1, IGFBP4, PNPLA5, WDR46, TSPAN10, MALAT1,
IFFO1, PDE4D, SMCR8, CMTM6, PIBF1, NMI, KMO, CMTM7, RAB6A, ENPP5, GBP2, OXTR, TGFB1, SH2B3, RFC2, CREG2, ZCCHC2, C1QA, ACAP3, GPX7, LAPTM4B, WNK1, SREBF2, DAD1, ELK4,
VPS37C, ANKRD36, SH2B1, ABRAXAS2, GRP, BSDC1, PIGV, PF4, CLEC1A, FOXS1, TNFRSF21, FFAR3, UBTD2, UBE3B, GIMAP1, S1PR1, DUSP5, PAK6, ZNF616, NFE2, RPS6KL1, NOTCH4, TUBA4A, GP9, SYNC,
DHRS3, TBC1D22B, SENP7, NEMP1, EAF1, DCTPP1, TTYH3, CLEC12A, CXorf65, XAB2, RAVER1, FADS1, PGAM1, CLDN11, MNAT1, SOX5, GPR183, FAM91A1, ZAP70, TXNIP, MDGA1, IFNAR2, VRK3, GATA5, FAM117A,
BMP8A, CHMP4B, GEMIN8, ODF4, SH3BGRL3, GMFG, SYDE2, C1orf210, RNF180, MLLT1, ENTHD1, ZC3H7A, ENGASE, RGS2, ACER1, GRM4, CHD9, KAZALD1, DLGAP1, STOML1, TET2, ANXA9, SNRNP200, ADGRG5, DCSTAMP,
MAP3K11, PLA2G2E, CIDEA, GTF3C6, GFI1B, CDC6, GADD45G, ELF3, CALML5, TMEM63A, TMEM179B, ARTN, GLO1, ITGAD, TREML1, FBLN1, WBP2, SCAMP2, LEFTY2, IGSF8, PPP1R9B, CFAP45, PPRC1, TDRP, NR1I3,
CSNK1G2, TMSB4X, BFSP1, FSAF1, FNDC5, OR5AU1, CELA1, TMEM217, PRKRIP1, NUDT5, HECTD3, CLDN7, RPP25, OR52D1, XKR7, DHCR24, CD300A, TLCD4, KDM5B, FOXN4, USP40, ADAM18, CCDC182, MTMR12, LYRM9,
PAX8, PHF12, POLR2A, DNTT, CEP68, ST7, OR51B6, ATP6V0A2, VARS1, GCNT4, THSD1, BBS1, EDEM3, TBC1D24, TRIM26, SH2D3C, TSPYL3, NARS1, COX19, STRC, EHD2, LRCH3, F11R, SLC1A7, METAP1D,
GNL2, RASAL1, KCTD19, ABCC4, CLCF1, LYL1, BOK, ATP10A, RSBN1L, PRKD2, ARRB1, SCAMP4, CHL1, CUL4A, SHE, HRH2, SLC26A9, SLC16A14, COMMD9, IMPDH2, TGFBR3, BEGAIN, EHBP1, DOHH, MBNL1,
NT5DC3, SRP54, FABP12, OPTC, KATNBL1, AGAP2, TIMM29, INTS6L, AP1AR, MYBPC2, NECTIN2, TMEM135, UPP1, PTPN7, LRRC32, GSG1, PDCD1LG2, PIAS2, ARRB2, RLBP1, ATP13A1, RAB3GAP1, DRC7, SERPINB10, NUPR1,
TMEM9, UBXN11, PIP4K2B, NCAM1, CPNE5, ACR, RALGAPA1, SLC32A1, FLJ22184, CEP20, NEU1, EEF1B2, MAPK4, GFOD1, AGPS, SOX4, GFAP, RBL2, UNC50, NSRP1, ABCB9, DGLUCY, ARHGDIB, PIGL, GLYAT,
SIK3, ACTR3, PDZK1IP1, SH2D1B, HOXC12, DEPDC1B, ASIC1, CYB5R1, FAM187B, PLA2G4E, SRP68, LSMEM1, ALS2, POLR2E, TINAGL1, ADPRHL1, PILRB, LOC101928991, ITGB2, GALNTL6, PHLDA3, SLC29A4, TRAPPC2L, IL1R1, C3AR1,
PITRM1, LMNB2, TRMT10A, TPD52L1, SLC15A3, BTNL9, TAB1, ARHGAP18, RIC1, RSBN1, ADO, TMEM267, CYP11A1, NFKBIE, KMT5B, BEND4, RASSF6, IL17RA, ADD2, EPHA1, TPM4, ATP6AP2, TFR2, PKIG, SERPINE2,
PALM2AKAP2, FBP1, IFI16, AP5Z1, PLEK, ANGPT1, IER2, ELK1, GRIK1, ARL1, CENPU, PRNP, MTNAP1, PTP4A3, SCMH1, CHMP4C, CEBPE, ALG3, BTN3A3, GNPTAB, UQCC2, TACR3, MSH2, DOK2, CFAP410,
LCN9, PGAP4, CYTIP, TCEAL9, RUFY4, MED29, OR6K2, WHR1, TAOK3, SLC23A2, DEDD, SLC7A13, CISD2, SAMTOR, TRIM24, SEC14L1, HACE1, CEP19, ADD1, UROS, PRAM1, TMEM233, SEC16B, AUNIP, E2F2,
SPO11, ACKR1, MAIP1, LRRC72, TRAPPC9, DNAAF1, RMI2, ZNF609, ZCCHC24, DENND2C, ART4, RALB, ZBTB7B, C1orf21, PRKAG2, SLC24A1, ZDHHC4, PPM1G, TRIM66, COPS4, MTF2, TMEM107, MIR211, PML, TXNDC11,
LTV1, IL10RA, EIF5B, IMPA2, SPTSSA, KCNMB1, AARS2, FADS2, OXA1L, UBA7, RAP2B, ADAMTS5, CHRNA4, RALGDS, ARL9, TNFSF14, GMNN, GNAQ, ITGAL, H2BC11, PGM1, BSG, DEF8, SIPA1L1, JAG2,
NOMO1, FNBP1L, TUBG2, MAP2K3, MIEF1, TNIP3, FFAR1, DRC3, RHCG, ENHO, GALK2, CDH23, TSPAN32, RFWD3, DCAKD, CX3CR1, OTULIN, SPTBN2, CCL7, P2RX7, ABCC1, ATXN10, F5, NT5C2, DPP9,
EXTL2, MZB1, GGCT, DCAF6, DYNLRB1, NLRP10, PRKACB, HLA-A, SIGLEC10, VIT, CDH5, AQP8, CAPRIN1, GIP, PGP, POPDC2, PRKCI, SLC43A3, GAREM2, ATP7A, PI16, TUBA8, DMWD, CILK1, BKGD,
CYP8B1, GON4L, HARS2, IL10RB, GOSR1, MGST2, PAK4, GTF2A2, EEIG2, MAP3K14, TMEM190, CCL1, VWA5B1, TNK1, PPP2R5C, EGLN3, CD244, PHF21A, DDA1, MCFD2, MPO, PDE10A, CD19, PKD2L2, RELT,
GPRC5D, BTG2, SMG9, DUSP4, TENT5A, TTC39A, FAM107B, PHF20L1, MXD1, ACADM, C19orf44, CEL, CSF2RBP1, KEAP1, ZRSR2P1, PSTPIP1, LY9, SAP130, FKBP1A, SAMD14, SIDT2, RBPMS2, TOGARAM1, KIAA0232, CMAS,
GRIP2, ORAI2, ADAM23, POLR2I, SSH1, TBC1D9B, ASIC4, CCR7, CNN2, DEXI, CREBBP, ZNF565, MATN1, GRHL2, SVEP1, TWF2, STK10, FGF7, LRRC39, SMURF1, COMTD1, HDHD2, OCRL, SLC22A3, PANK1,
HEPACAM2, SLC15A2, NAPB, BMP2K, EWSR1, COG6, LAT, LRIF1, P2RY14, DIO2, TWSG1, RMC1, APOBEC1, CELF2, ANGPTL4, ZNF22, GPX2, ZNF341, AP2A2, HNRNPH3, CAMK1G, ZNRF4, ITM2A, POMGNT2, ATP2B4,
H2BC12, GCNT2, ADCY6, RNPEPL1, PTGER4, CLIC4, DYRK3, ZFAT, TARS3, TMEM221, PRX, RHAG, LPP, F2RL3, OTUB2, SNRPE, SNN, SENP6, FKBP3, VASH1, KLHL35, C1RL, FANK1, ZFAND2B, HLA-DQA1,
C16orf86, SHROOM3, ARHGAP23, FXR2, LILRB3, HAGH, USP33, PRSS38, KLHL22, PPP1R18, B3GNT7, WDR4, PSMC5, LTC4S, MIR182, ABCG5, MAST2, TRAPPC1, CAMKMT, MOB3A, MRPS31, TREML4, PSMD7, OIT3, RNF224,
LY6G6F, ADM, TP53, BRCA1, SERPINB8, ZFPM1, ITGB7, TPD52, IL17RD, CAMKK2, PPP2R5A, CACNG1, EZH1, CCDC12, SEPHS2, SST, ARVCF, SLC41A3, MYLK4, CCAR2, ETHE1, SEMA4F, ZFP3, CLEC5A, DIAPH1,
AIRN, RAB4A, KCTD10, AAR2, GSX2, DNAJB8, DERL2, SLC30A4, GPR82, PCNP, ZBTB7C, BAK1, PON2, SNRNP25, TBC1D8, CDK6, MIR215, VPREB1, ARMC7, EEF1AKMT2, PPP6R2, GBX2, PIK3IP1, HCFC2, ZC3H4,
TPM1, AK1, AK8, CNR2, GIGYF2, MTHFR, NEURL3, KPNA1, DCP2, GCNT1, DCLRE1B, GNA11, APOL6, TGM4, ACOD1, HPS5, ZNF710, LPIN1, SEPTIN8, DLK1, GM2A, POLK, DNAJC28, RTKN, SLC36A3,
STAT3, ZFP36L2, ITGA5, CD84, NODAL, ALPK3, ARID1A, SRSF6, GATA2, PKNOX1, SLC17A2, LRRC4B, SMAD5, ZCCHC4, MMD, MOB1B, CCP110, PLCB4, H1-2, MED24, GPR174, STAT4, C19orf47, SIGLEC5, MED20,
MAP4K4, ATG2A, GIMAP6, MGAT1, LIPT1, SLC24A3, SACK1F, CABP1, MS4A2, DUSP6, PLD4, GTPBP1, IL9R, IZUMO4, GEM, BNC1, RAB37, VOPP1, SNORA16A, FPR1, C8orf48, FAM89A, EIF5A2, MCM6, KCNG1,
BTNL2, GSTM3, SYNPO, PDLIM2, CEP70, VPS52, NFKBIZ, SUDS3, HOMER3, PANK3, HNF4A, SOCS5, HSD17B12, DTX2, CENPO, UOX, MUL1, RHOG, SPRN, OR2Z1, RABL2A, SNORA17A, CLCN3, CNTROB, PIM1,
FUCA1, EMILIN1, ADGRG1, TBC1D22A, LPAR5, SPCS3, TACO1, CAMK2G, CPB1, SANBR, SCOC, C1QTNF1, SRRM1, SERGEF, SEZ6L, IP6K3, SEC22C, PPP1R12B, SERPIND1, TMEM14A, H1-5, PSMD4, FNBP1, HSPBAP1, PXYLP1,
CERS6, ACTR2, KCNC1, DEF6, CLEC4D, CAMKK1, RABGGTA, SH3BP5, GTF2E2, NHERF1, INO80C, SCAF1, BCCIP, HFE, SH3BGR, UPF3A, LGTN, SERPINB12, PEX3, FAM161B, ABLIM3, DCPS, SLC27A3, GNG4, AGTR1,
DEGS1, SPSB1, PDCL3, ZBTB12, PDIK1L, CREG1, DUSP2, SFXN3, MON1B, GUCY2C, ST3GAL2, PKDCC, ESYT2, CSNK2B, SHLD1, CREB3, TMEM81, MGAT4B, CCND3, LAPTM4A, CD48, HEMGN, TUBB1, ELP2, APOBEC2,
BNIP5, MED10, ITSN2, PSMD13, COTL1, IRF2BP2, NUDT7, ACBD3, PRSS16, UGT1A9, CARS1, CCDC81, ALOX5AP, ETNK1, RIPOR2, EFCC1, C1orf162, SRP72, SSTR2, CYREN, ATOSB, TMEM87A, SGSM1, STX1A, TREM1,
MYO18B, PECR, ARL4A, MSRB3, ICAM2, IRAG2, DLL4, RASGRP2, VAMP8, G0S2, MIR7-2, DNAH2, PADI3, IFNB1, CERT1, UBXN2A, TM9SF4, EFCAB14, IL33R, ARID3B, TMEM150B, MRPL1, SV2C, RDM1, CXXC5,
AGPAT5, MTMR14, TRAF4, SRGAP3, CRYGD, NYX, FBXO9, ANKZF1, SLC11A1, BRSK1, CDKN2D, F10, PPP1R16B, MLKL, MED4, RHOH, KAT8, UST, GOT1L1, DPY30, TBC1D31, METTL17, TAF5L, SUGP2, XPO6,
C5orf47, FAM204A, ATP6V1E1, GPA33, FCER2, NCKAP1L, TMEM88, SMTNL1, ALAD, ATP13A2, SLC26A5, APOE, EIF3L, CSF2RB, NICN1, CASKIN1, GLP1R, ACHE, COA5, CD164, VAV1, GRAMD4, DOCK6, PADI1, METTL3,
BCDIN3D, DNAJC11, CD300LF, ZBTB41, HSDL2, SPPL3, H4C11, ZBTB8B, POLR2J, RABIF, LSM4, EPHB2, USP10, OR4E2, NKX2-5, KISS1R, TMEM119, LAPTM5, PTK7, OLA1, CACNA1S, AUH, DYNLT4, RHBDD2, NINJ1,
GRB2, NTAQ1, PANX1, STK25, PRR5, PNRC1, KIF17, ACO2, MCU, RAB19, ZBTB9, UGT1A5, PICALM, NWD1, BPGM, PCTP, ITM2C, PRDM15, PPIF, SUN1, HGFAC, WDR7, N4BP1, CGN, PINK1,
NSMCE1, DNAJA3, TREML2, MCRS1, GRINA, MSANTD1, ZBTB3, CHEK2, TMEM120B, ELL3, AIP, ADRB2, CNOT9, TRAM1, AKAP5, OR52H1, PALLD, IL12A, PHYHD1, LSS, H2AZ1, CTSE, RAB25, KRTCAP2, RNF125,
CCDC32, TAP2, NAXD, YEATS2, DIAPH3, EGFL7, OPA1, CCNF, CCR1, ADAMTSL2, CCN6, TMEM205, USP39, F2RL2, MAPRE2, KLF7, ASB17, MAMDC2, ST8SIA1, NCOA4, DAGLB, CALR, SCAMP5, CDC42EP2, TRMT44,
CDH24, SMC2, GADD45A, CHCHD5, BANP, CGRRF1, FANCC, CLEC4E, MAP3K2, LZTS3, H2BC8, SPNS2, LRRC8C, MCM3, TNFRSF17, DNAJB2, CXCR2, SELENBP1, SCRIB, LRP8, NRGN, GCHFR, TMCC3, ZFYVE16, TUBB2B,
SPNS1, H2BC6, TEX9, ZNF595, MIR21, MAP3K6, SWI5, ADGRE4P, CD180, PHLDA1, SRD5A3, TATDN2, STARD10, NIPAL3, TESPA1, SLC35C1, PLEKHO2, NDC80, CD274, ATAD5, ICA1, IQGAP2, DCAF8, CCL17, SMIM5,
CCRL2, CHAF1A, CRYBB1, CFLAR, ACOT4, RIPOR1, MTARC1, SCN11A, PDGFB, ARHGEF10L, MPHOSPH9, KCNIP3, SPESP1, TMOD2, DUS3L, ALDH1L1, AFAP1, RGS1, OBSCN, PPCDC, GMEB1, PGLS, IGF1R, GAS2L3, GALC,
CLIC1, USP21, TBC1D1, TFAP4, HBQ1, MCL1, SGCB, NRSN2, FAM234B, GP1BA, NAAA, CXCR1, TFEB, GRB10, ABHD2, PTAFR, FEN1, CAP2, RNF130, KIT, PIGN, NSFL1C, HELQ, SS18L2, SRL,
NLRP6, GTPBP2, PARP16, RGL1, EPB41L2, KCTD2, FILIP1, WDTC1, ARL11, LRRFIP2, AFF4, CUEDC1, CCL5, STX1B, MTCP1, OGT, PRDX1, ARHGAP28, DNAJC12, TLE3, DCLRE1A, PAN3, BCL2L13, KIR3DL1, BAHCC1,
TTLL8, PGA5, BCO2, SLC35B4, RAP1GAP2, MCCC2, ARPP21, GAL3ST2, CLEC9A, PIK3C2B, MSH6, IL40, CDC42EP1, DRC8, RNASE6, CASTOR1, PDCD4, RAB38, LY6G5C, KIFBP, UGT1A6, MIR142, PHLDB3, RPP40, RCC2,
OR5M11, PTS, IRAG1, FCGR2A, RAD9A, PIP5K1A, E2F8, B3GNT2, RINT1, SRI, RBM38, PEX19, CALM2, KLRK1, LEMD2, SRM, FFAR2, TPST2, CD28, TFF1, RRP8, SLC25A51, GSR, TNFRSF11B, RICTOR,
HDGF, GNAT2, BIN3, MAP4K2, COPZ1, COG3, PDGFRB, OARD1, ANKRD13D, BMPR2, PROCR, DAP, H2BC13, IL31, EFNB2, OCLN, TMEM184A, IDI2, C9orf85, HS1BP3, MTA3, SLC44A3, CDC50B, KCNJ8, TATDN3,
REC114, CSF1R, PROKR1, CD34, SPIDR, CCR3, DNAJC16, FBXO33, RAB7B, SOST, PRDM11, PRSS55, GRAP2, ACTB, TUBA1B, TNNI1, MCPH1, CHRDL2, SNHG10, CPT2, ENDOD1, RSPH3, SERPINB2, GPAT3, MOSPD3,
RDH13, TUBB6, HMGA1, ITGB3, UBOX5, PTTG1IP, SAPCD1, FHL3, CCL3, PLSCR1, SDCCAG8, SLC26A8, GPLD1, CD300E, PHETA2, CLDN10, BCL2L1, PLEKHM3, FUT7, FBXW7, COLQ, HDDC2, CRADD, PTGER3, PRKAR1A,
ASIP, ITLN1, SMTNL2, SLAIN2, INPP5D, CPT1A, VSX1, CNST, CNOT8, TIE1, SUCNR1, WNK4, VPS50, RNF166, BYSL, EXOC7, JAKMIP1, MAPK14, ARHGEF7, IL20RA, SLC52A3, ITGAV, CNRIP1, HSPBP1, NENF,
DOCK8, KDM3B, PLA2G4F, DYNLT2, ANKRD9, IFNGR2, SEPTIN9, RNF216, STK38, ADGRG7, RTL8C, CDR2L, F7, DNAJB9, ATP6V1G3, PLSCR2, IRGC, TTC1, VCL, CWC25, PFN3, NSL1, GORAB, TRAF2, HEXIM2,
METTL21A, IL10, SASH3, NRARP, TRMT2A, ANKRD61, MYO1C, GRM6, RAB3IP, TNRC6A, VAT1, KIAA0513, CRYBA4, PREPL, KCTD1, CLEC6A, TBC1D19, SCUBE1, FRRS1, PPP1R12A, RBP7, ZMYND8, CPEB2, SLC35D4, ANKRD13A,
ALDH16A1, RNF114, SLC26A11, NACA, TXNRD2, PRDX3, CCR10, CAGE1, SNORD43, ZYX, NFKBIL1, FNDC8, DCT, STUM, SPIN1, SGIP1, SDSL, GGT1, IFT74, LST1, TOX2, ATF6, SUSD6, MYH3, CTCF,
STKLD1, TAGLN2, PLEKHA4, CCS, TMCO1, ERMN, PALM, IMPACT, SIK1, PDYN, MYOZ1, TREM2, SLC4A8, TMPRSS7, DDX19A, CDK15, POLH, SLC22A8, SLPI, PPP6R1, RPL14, COMMD7, ARHGAP15, RPS6KA2, KCNJ1,
SCD5, SNX6, SPTA1, ENTREP3, SCN1B, GASK1A, KCNE1, SAR1B, CCDC90B, FOXA1, SHANK3, NEURL1B, DDX41, IL2, RAMP1, ETV3, SNAP47, BDH2, HMGB4, HHEX, CXCL1, GBX1, MCCC1, ATF2, VPS33B,
SPTBN4, EGR1, NMNAT2, ADGRG3, RBP2, JAK1, C1orf52, TMEM236, NALF1, TXNDC2, STEAP3, OASL, CDHR4, PPP2CB, MAP3K5, PPP2R3A, MCMBP, ZFP1, CDK2, PIGP, FBXL22, VDAC2, GPR26, CMIP, ZNF592,
ORMDL3, KCNIP1, GABPB1, ANKH, CCDC9, HARS1, F2R, GTF2IRD2, TCAM1P, TLL2, NR1H4, MCF2L, AP3B1, TEKT3, KAT5, SLC18A2, SNRNP35, CABCOCO1, C8orf58, SFXN1, HORMAD2, MC1R, RBM43, HLX, NREP,
SP100, OS9, P2RX1, OSCAR, HAVCR2, ERBB2, SETD4, ZNF740, MITF, PRTG, CPM, SLC4A1AP, HTR2A, GAS7, RABEP2, GSTP1, PJVK, NFIL3, NME7, PRR18, GPATCH8, FLOT1, OCM, ALDH3B1, TBC1D30,
IGSF5, MKI67, LPCAT2, TMEM14C, KNTC1, FBXL2, H2BP2, WDHD1, HM13, SGF29, TIPRL, MPST, ANKRD27, C6orf141, KIF21B, ATP2A3, ABHD15, CCDC83, B9D2, HESX1, SEC24C, C12orf56, CLEC4G, SLC35G6, TRA2A
